Organism: Drosophila melanogaster
Source: FlyBase gene groups

Lsd1 family histone demethylases (LSD1) (1):
Su(var)3-3

Jmjc family histone demethylases (JMJC-KDM) (10):
CG10600, JMJD5, JMJD6, Kdm2, Kdm3, Kdm4A, Kdm4B, Kdm5, NO66, Utx

Gene group: Histone demethylases (KDM)
Identifier: FBgg0000307
Parent terms: subgroup of Oxidoreductases (OXR)
Child terms with annotated genes: Lsd1 family histone demethylases (LSD1) (1); Jmjc family histone demethylases (JMJC-KDM) (10)
